Organism: Homo sapiens
Source: Enrichr library Rare Diseases AutoRIF Gene Lists
Set type: genes associated with a disease
Resource: https://amp.pharm.mssm.edu/geneshot/

Genes (120):
- CD44 (CD44 molecule (IN blood group))
- IL6 (interleukin 6)
- IL12B (interleukin 12B)
- HMGB1 (high mobility group box 1)
- AGA (aspartylglucosaminidase)
- RAG2 (recombination activating 2)
- PIP (prolactin induced protein)
- IL10 (interleukin 10)
- NOS2 (nitric oxide synthase 2)
- PBK (PDZ binding kinase)
- IL18 (interleukin 18)
- CR1 (complement C3b/C4b receptor 1 (Knops blood group))
- BOLL (boule RNA binding protein)
- IFNG (interferon gamma)
- PTGS2 (prostaglandin-endoperoxide synthase 2)
- C3 (complement C3)
- TGFB1 (transforming growth factor beta 1)
- TF (transferrin)
- PAM (peptidylglycine alpha-amidating monooxygenase)
- MIP (major intrinsic protein of lens fiber)
- NES (nestin)
- HAMP (hepcidin antimicrobial peptide)
- TLR4 (toll like receptor 4)
- TUB (TUB bipartite transcription factor)
- IL1B (interleukin 1 beta)
- G6PD (glucose-6-phosphate dehydrogenase)
- HMOX1 (heme oxygenase 1)
- FAS (Fas cell surface death receptor)
- AQP4 (aquaporin 4)
- EPO (erythropoietin)
- IL17C (interleukin 17C)
- MARS1 (methionyl-tRNA synthetase 1)
- CXCR3 (C-X-C motif chemokine receptor 3)
- CD69 (CD69 molecule)
- FBL (fibrillarin rRNA 2'-O-methyltransferase)
- CD36 (CD36 molecule (CD36 blood group))
- CD68 (CD68 molecule)
- C5 (complement C5)
- BAD (BCL2 associated agonist of cell death)
- GLA (galactosidase alpha)
- CFP (complement factor properdin)
- CD40 (CD40 molecule)
- KY (kyphoscoliosis peptidase)
- PRKN (parkin RBR E3 ubiquitin protein ligase)
- TG (thyroglobulin)
- ABCA1 (ATP binding cassette subfamily A member 1)
- HP (haptoglobin)
- PROCR (protein C receptor)
- FOXP3 (forkhead box P3)
- CCL3 (C-C motif chemokine ligand 3)
- CCL4 (C-C motif chemokine ligand 4)
- TLR2 (toll like receptor 2)
- CCL5 (C-C motif chemokine ligand 5)
- RET (ret proto-oncogene)
- TGFB2 (transforming growth factor beta 2)
- GPI (glucose-6-phosphate isomerase)
- TTPA (alpha tocopherol transfer protein)
- TOX (thymocyte selection associated high mobility group box)
- CXCL9 (C-X-C motif chemokine ligand 9)
- IFNAR1 (interferon alpha and beta receptor subunit 1)
- IL12A (interleukin 12A)
- DHFR (dihydrofolate reductase)
- CD59 (CD59 molecule (CD59 blood group))
- HDC (histidine decarboxylase)
- F2 (coagulation factor II, thrombin)
- CD34 (CD34 molecule)
- C9 (complement C9)
- REN (renin)
- MAL (mal, T cell differentiation protein (MAL blood group))
- APC (APC regulator of Wnt signaling pathway)
- CXCL10 (C-X-C motif chemokine ligand 10)
- GFAP (glial fibrillary acidic protein)
- MARCO (macrophage receptor with collagenous structure)
- SRI (sorcin)
- CCL2 (C-C motif chemokine ligand 2)
- ADAMTS13 (ADAM metallopeptidase with thrombospondin type 1 motif 13)
- ICAM1 (intercellular adhesion molecule 1)
- ABO (ABO, alpha 1-3-N-acetylgalactosaminyltransferase and alpha 1-3-galactosyltransferase)
- CASP1 (caspase 1)
- KLHL27 (kelch like family member 27)
- CIC (capicua transcriptional repressor)
- CD4 (CD4 molecule)
- VWF (von Willebrand factor)
- RHO (rhodopsin)
- IL1RN (interleukin 1 receptor antagonist)
- HLA-B (major histocompatibility complex, class I, B)
- DAO (D-amino acid oxidase)
- TNF (tumor necrosis factor)
- CD55 (CD55 molecule (Cromer blood group))
- CCR5 (C-C motif chemokine receptor 5)
- POLE (DNA polymerase epsilon, catalytic subunit)
- CTLA4 (cytotoxic T-lymphocyte associated protein 4)
- BCR (BCR activator of RhoGEF and GTPase)
- CD14 (CD14 molecule)
- HLA-DRB1 (major histocompatibility complex, class II, DR beta 1)
- IL33 (interleukin 33)
- BDNF (brain derived neurotrophic factor)
- STAT1 (signal transducer and activator of transcription 1)
- CASP3 (caspase 3)
- STAR (steroidogenic acute regulatory protein)
- PML (PML nuclear body scaffold)
- CRP (C-reactive protein)
- SELL (selectin L)
- ANG (angiogenin)
- APCS (amyloid P component, serum)
- DHPS (deoxyhypusine synthase)
- CD86 (CD86 molecule)
- MYD88 (MYD88 innate immune signal transduction adaptor)
- CPTP (ceramide-1-phosphate transfer protein)
- SAG (S-antigen visual arrestin)
- NGF (nerve growth factor)
- HLA-C (major histocompatibility complex, class I, C)
- CCL11 (C-C motif chemokine ligand 11)
- BAX (BCL2 associated X, apoptosis regulator)
- KIT (KIT proto-oncogene, receptor tyrosine kinase)
- CCR2 (C-C motif chemokine receptor 2)
- POMC (proopiomelanocortin)
- HAVCR2 (hepatitis A virus cellular receptor 2)
- TLR9 (toll like receptor 9)
- MIF (macrophage migration inhibitory factor)

Set: Primary amebic meningoencephalitis
